Relations of Homo sapiens IGKV2-28 in curated interaction databases, through Pathway Commons

IGKV2-28 interacts with ENG (IntAct) [PMID 31540324].